Organism: Saccharomyces cerevisiae S288C
Source: Gene Ontology annotations
Aspect: biological process
Evidence codes: IMP mutant phenotype

Genes annotated directly (1):
- AGP2 (Agp2p): involved in, IMP PMID:23755272

GO term: positive regulation of (R)-carnitine transmembrane transport
Any process that activates or increases the frequency, rate or extent of (R)-carnitine transmembrane transport.
Identifier: GO:1902274
Synonyms: up regulation of (R)-carnitine transmembrane transport; up-regulation of (R)-carnitine transmembrane transport; upregulation of (R)-carnitine transmembrane transport
Parent terms: is a positive regulation of transmembrane transport; is a regulation of (R)-carnitine transmembrane transport
Regulates: positively regulates (R)-carnitine transmembrane transport
